adventitia of bladder
Mus musculus, Alliance of Genome Resources curated wild-type expression

The adventitia of bladder (TS:22-TS:28). The outermost layer of the bladder is subdivided into serosa of bladder (TS:22-TS:28) and adventitia of bladder (TS:22-TS:28). Most of the bladder is covered by serosa, a serous-fluid-secreting outer epithelial surface of the bladder in contact with the coelomic cavity. The fundus (or dome) is surrounded by serosa, the rest of the bladder, in contact with the adjacent connective tissue, is covered by adventitia. The adventitia refers to the outer part of the bladder that is not exposed to the peritoneal cavity but is a connective tissue layer that binds it to the adventitia of adjacent organs. The proportion of the bladder covered by serosa and adventitia is stage dependant, with adventitia covering more of the bladder early in development, and the majority covered by serosa later in development. Contains nerve of adventitia of bladder neck (TS:22-TS:28).

Identifier: EMAPA:28826
Parent terms: part of outer layer of bladder
Child terms with annotated genes: adventitia of bladder trigone (17); adventitia of ventral bladder neck (20)
Aspect: anatomical structure

Genes expressed here (28):
- 1110059G02Rik (RIKEN cDNA 1110059G02 gene): (TS27, RNA in situ); (TS23, RNA in situ)
- Adad1 (adenosine deaminase domain containing 1): (TS23, RNA in situ)
- Bambi (BMP and activin membrane-bound inhibitor): (TS23, RNA in situ)
- Ecrg4 (ECRG4 augurin precursor): (TS27, RNA in situ); (TS23, RNA in situ)
- Emilin1 (elastin microfibril interfacer 1): (TS23, RNA in situ)
- Fbn2 (fibrillin 2): (TS23, RNA in situ)
- Fut9 (fucosyltransferase 9): (TS23, RNA in situ)
- Gm4258 (predicted gene 4258): (TS23, RNA in situ)
- Hoxb13 (homeobox B13): (TS23, RNA in situ)
- Kcnk1 (potassium channel, subfamily K, member 1): (TS27, RNA in situ)
- Kpna2 (karyopherin subunit alpha 2): (TS23, RNA in situ)
- Ldb3 (LIM domain binding 3): (TS23, RNA in situ)
- Lgals1 (lectin, galactose binding, soluble 1): (TS23, RNA in situ)
- Meis1 (Meis homeobox 1): (TS23, RNA in situ)
- Muc15 (mucin 15): (TS23, RNA in situ)
- Myl9 (myosin, light polypeptide 9, regulatory): (TS23, RNA in situ)
- Nfib (nuclear factor I/B): (TS23, RNA in situ)
- Pgcka1 (PDCD10 and GCKIII kinases associated 1): (TS27, RNA in situ)
- Pitx2 (paired-like homeodomain transcription factor 2): (TS23, RNA in situ)
- Plekhh1 (pleckstrin homology, MyTH4 and FERM domain containing H1): (TS27, RNA in situ); (TS23, RNA in situ)
- Prr5l (proline rich 5 like): (TS27, RNA in situ); (TS23, RNA in situ)
- Spats2l (spermatogenesis associated, serine-rich 2-like): (TS27, RNA in situ)
- St8sia6 (ST8 alpha-N-acetyl-neuraminide alpha-2,8-sialyltransferase 6): (TS23, RNA in situ)
- Tnnc2 (troponin C2, fast): (TS27, RNA in situ)
- Tpm2 (tropomyosin 2, beta): (TS23, RNA in situ)
- Tspan12 (tetraspanin 12): (TS23, RNA in situ)
- Upk3bl (uroplakin 3B-like): (TS27, RNA in situ); (TS23, RNA in situ)
- Usf1 (upstream transcription factor 1): (TS23, RNA in situ)

Further genes annotated to more specific terms (19):
Hmgb2, Six1, Pou3f1, Zfp90, Srebf2, Pknox1, Eif4h, Lmo1, Otp, Zcchc14, Tomm6, Lims2, Bfar, Brd2, 4930555K19Rik, Mpnd, Zfp467, Cic, Ring1
